E2F6 (E2F transcription factor 6) (part 2 of 7)
Homo sapiens, UniBind robust binding sites

Method: ChIP-seq peaks with a well-placed motif match, within 1000 bases of a transcription start site; from most of the collection's experiments

Genes with a site, most supported first, continued:
MTA1 MTA1-DT TEDC1 NIPA1 NIPA2 CYFIP1 TUBGCP5 UBE3A ENSG00000291258 APBA2 NSMCE3 TJP1 AC022613.2 FAN1 MTMR10 ENSG00000259720 LINC02352 KLF13 OTUD7A CHRNA7 AVEN LPCAT4 GOLGA8A GOLGA8B GJD2-DT
ACTC1 AQR ZNF770 DPH6 DPH6-DT CDIN1 MEIS2 ENSG00000288808 SPRED1 RASGRP1 FSIP1 LOC105370941 GPR176 GPR176-DT ENSG00000137843 ANKRD63 INAFM2 DISP2 ENSG00000289148 CHST14 CCDC32 RAD51 RAD51-AS1 RMDN3 GCHFR
DNAJC17 ZFYVE19 SPINT1 SPINT1-AS1 RHOV ENSG00000274798 VPS18 DLL4 CHAC1 EXD1 CHP1 OIP5-AS1 OIP5 NUSAP1 TYRO3 MGA MAPKBP1 JMJD7-PLA2G4B JMJD7 AC020659.2 EHD4 PLA2G4E-AS1 TMEM87A GANC SNAP23
HAUS2 LRRC57 ENSG00000285942 STARD9 CDAN1 TMEM62 MAPDA LCMT2 TUBGCP4 ZSCAN29 TP53BP1 MAP1A PDIA3 CATSPER2P1 ELL3 SERF2 MFAP1 WDR76 GOLM2 ENSG00000289277 ENSG00000259595 CTDSPL2 EIF3J EIF3J-DT SPG11
TRIM69 SORD AC051619.6 SLC28A2-AS1 AC051619.11 AFG2B SLC30A4 ENSG00000179362 BLOC1S6 ENSG00000260170 LOC105370802 DUT DUT-AS1 CEP152 ENSG00000259700 GALK2 MIR4716 GABPB1-IT1 GABPB1 ENSG00000244879 TRPM7 LOC128092252 AP4E1 ENSG00000273674 DMXL2
SCG3 LYSMD2 TMOD2 AC026770.1 MAPK6 MAPK6-DT GNB5 ENSG00000259577 MYO5A ARPP19 ONECUT1 RSL24D1 RAB27A AC018926.2 PYGO1 ENSG00000285805 PRTG NEDD4 RFX7 TEX9 MNS1 ZNF280D LINC03065 TCF12 ENSG00000285253
TCF12-DT GCOM1 MYZAP ALDH1A2 ADAM10 ENSG00000286897 MINDY2 MINDY2-DT BNIP2 ENSG00000259238 ANXA2 ICE2 RORA-AS1 RORA AC009560.1 VPS13C ENSG00000259251 TLN2 TPM1 ENSG00000259498 USP3 HERC1 DAPK2 SNX1 CIAO2A
SNX22 PPIB PCLAF ENSG00000259316 TRIP4 ZNF609 RBPMS2 PIF1 PLEKHO2 ENSG00000249240 PDCD7 CLPX PARP16 RNU5B-1 IGDCC4 HACD3 SLC24A1 INTS14 DENND4A DIS3L DIS3L-AS1 TIPIN SNAPC5 MIR4512 SMAD3
ENSG00000259347 C15orf61 IQCH-AS1 MAP2K5 MAP2K5-DT SKOR1 RNU6-1 PIAS1 CLN6 ENSG00000260007 FEM1B ENSG00000260657 GLCE KIF23-AS1 KIF23 RPLP1 ENSG00000245750 ENSG00000259215 TLE3 LRRC49 THAP10 THSD4 CT62 PKM PARP6
CELF6 ENSG00000273025 HEXA HEXA-AS1 ENSG00000260729 ARIH1 ENSG00000261423 ADPGK ADPGK-AS1 NEO1 NPTN CD276 AC090826.2 SEMA7A UBL7 UBL7-DT ARID3B ENSG00000275527 CSK CPLX3 MPI FAM219B COX5A ENSG00000260483 PPCDC
ENSG00000288901 PRMT2IP COMMD4 NEIL1 MAN2C1 ENSG00000260274 SIN3A AC105137.2 PTPN9 SNUPN ENSG00000260235 IMP3 AC105020.6 SNX33 UBE2Q2 FBXO22 ETFA ISL2 AC027243.1 AC027243.2 SCAPER RCN2 TSPAN3 LINGO1 TBC1D2B
SH2D7 HYKK PSMA4 CHRNA5 ADAMTS7 MORF4L1 CTSH RASGRF1-AS1 TMED3 ZFAND6 ABHD17C TLNRD1 LOC128071545 MEX3B EFL1 SAXO2 CPEB1 CPEB1-AS1 AP3B2 SNHG21 AC105339.6 RAMAC C15orf40 ENSG00000260608 ENSG00000288850
BTBD1 MIR4515 TM6SF1 AC024270.5 HDGFL3 SH3GL3 ZSCAN2 PDE8A AKAP13 MIR7706 MRPS11 MRPL46 DET1 ENSG00000173867 AEN HAPLN3 MFGE8 ABHD2 AC013565.3 FANCI POLG POLG-DT ENSG00000279708 MIR9-3HG MIR9-3
LOC105371031 TICRR KIF7 MESP1 MESP2 ANPEP ZNF710 IDH2 ENSG00000259685 SEMA4B GDPGP1 CIB1 ENSG00000284626 TTLL13 ENSG00000261147 NGRN ENSG00000275674 CRTC3 BLM CRTC3-AS1 MAN2A2 UNC45A HDDC3 RCCD1 ENSG00000258384
PRC1 VPS33B VPS33B-DT AC068831.6 ENSG00000284946 SLCO3A1 FAM174B CHD2 MIR3175 RGMA NR2F2 MIR1469 ENSG00000251209 ARRDC4 LINC02351 IGF1R SYNM ENSG00000259475 TTC23 LRRC28 MEF2A LYSMD4 SPATA41 ALDH1A3-AS1 LRRK1
CHSY1 SELENOS SNRPA1 SNRPA1-DT PCSK6 TM2D3 ENSG00000289028 TARS3 MPG HBA1 ENSG00000290010 LUC7L FAM234A AXIN1 MRPL28 NME4 DECR2 RAB11FIP3 AL023881.1 CAPN15 ENSG00000277142 PRR35 PIGQ ENSG00000282907 METTL26
MCRIP2 STUB1 STUB1-DT JMJD8 WDR24 Z92544.2 FBXL16 METRN ANTKMT CCDC78 HAGHL CIAO3 RPUSD1 CHTF18 LMF1 ENSG00000260403 UBE2I AC120498.9 UNKL UQCC4 CLCN7 PTX4 TELO2 AL031705.1 CRAMP1
IFT140 JPT2 MAPK8IP3 NME3 MRPS34 EME2 NUBP2 SPSB3 HAGH FAHD1 MEIOB MSRB1 NDUFB10 RPS2 ENSG00000255198 SNORA78 GFER SYNGR3 AC005606.2 ZNF598 NPW NHERF2 NTHL1 TSC2 TRAF7
SNORD60 SNHG19 ENSG00000281010 MLST8 PGP E4F1 ECI1 ABCA17P ABCA3 CCNF TEDC2 ENSG00000260874 NTN3 TBC1D24 AC106820.4 ATP6V0C ENSG00000259784 AMDHD2 MIR3178 KCTD5 ENSG00000279901 SRRM2-AS1 SRRM2 ELOB AC092117.1
PRSS30P LOC101929566 FLYWCH2 ENSG00000289222 FLYWCH1-AS1 KREMEN2 PAQR4 PKMYT1 ENSG00000289281 AC004233.1 AC004233.2 TNFRSF12A CLDN6 HCFC1R1 THOC6 LOC124900372 ZSCAN10 LOC124903629 ZNF213 ZNF213-AS1 AC108134.2 AJ003147.1 LINC00921 ENSG00000290183 TIGD7
ZNF75A NAA60 ZNF597 ENSG00000263212 TRAP1 CREBBP ADCY9 LOC105371062 TFAP4 GLIS2 PAM16 VASN DNAJA3 HMOX2 NMRAL1 CDIP1 UBALD1 MGRN1 ROGDI ENSG00000285952 UBN1 GLYR1 SEC14L5 ALG1 EEF2KMT
METTL22 CARHSP1 CARHSP1-DT USP7 HAPSTR1 GRIN2A EMP2 NUBP1 ENSG00000289073 CLEC16A RMI2 LOC105371083 SNN TXNDC11 RSL1D1 ENSG00000263307 GSPT1 ERCC4 BFAR RRN3 ENSG00000260735 SMG1 ENSG00000260352 TMC7 ENSG00000260430
ITPRIPL2 ENSG00000261427 KNOP1 IQCK GPRC5B ACSM3 ERI2 LYRM1 DCUN1D3 LOC107984888 DNAH3 LDAF1 ABCA15P SMG1P3 ENSG00000291073 UQCRC2 AC092119.2 PDZD9 EEF2K CDR2 CDR2-DT SMG1P1 RRN3P3 ENSG00000291060 GGA2
UBFD1 EARS2 NDUFAB1 PLK1 CHP2 PRKCB RBBP6 AC133552.5 LCMT1 LCMT1-AS1 ZKSCAN2 ZKSCAN2-DT KDM8 NSMCE1 NSMCE1-DT IL4R AC106739.1 XPO6 SBK1 LOC124903670 CLN3 ENSG00000261832 ATXN2L AC145285.3 SH2B1
AC133550.3 ATP2A1 ATP2A1-AS1 RABEP2 NFATC2IP ENSG00000205534 ENSG00000279583 KIF22 AC009133.4 MAZ AC009133.2 PAGR1 SEZ6L2 ASPHD1 KCTD13 ENSG00000247735 TAOK2 HIRIP3 INO80E LOC112694756 ALDOA AC093512.1 PPP4C TBX6 YPEL3
YPEL3-DT CD2BP2 ENSG00000260219 TBC1D10B ZNF48 ZNF771 DCTPP1 SEPHS2 ZNF768 ENSG00000278922 ZNF747 ENSG00000261459 ZNF688 AC002310.2 ZNF785 AC093249.2 ZNF689 ENSG00000289491 ENSG00000288983 PRR14 FBRS SRCAP SRCAP-AS1 PHKG2 RNF40
CFAP119 ENSG00000280211 ZNF629 MIR4519 MIR762HG BCL7C MIR762 AC135048.2 SETD1A AC135048.3 ZNF668 ZNF646 VKORC1 ENSG00000255439 ENSG00000280160 KAT8 AC135050.5 FUS PYCARD PYCARD-AS1 COX6A2 AC026471.5 ZNF843 ARMC5 AC026471.1
AC026471.3 ENSG00000261614 VPS35 ORC6 ENSG00000260782 HDIP1 GPT2 NETO2 ENSG00000260281 PHKB ITFG1 ABCC12 LONP2 SIAH1 CBLN1 SYNAGE ZNF423 HEATR3 ENSG00000259843 TENT4B NKD1 LINC02128 CHD9 RBL2 AKTIP
RPGRIP1L FTO ENSG00000245694 LPCAT2 GNAO1 GNAO1-DT OGFOD1 NUDT21 BBS2 MT2A ENSG00000205361 ENSG00000291095 NUP93 NUP93-DT NLRC5 CPNE2 ENSG00000260148 PLLP CIAPIN1 COQ9 DOK4 CCDC102A KIFC3 USB1 ZNF319
MMP15 CFAP20 ENSG00000260927 CSNK2A2 AC009107.1 SETD6 ENSG00000289004 CNOT1 SLC38A7 GOT2 ENSG00000245768 BEAN1 TK2 AC010542.4 CKLF CKLF-CMTM1 CMTM3 CMTM4 DYNC1LI2 DYNC1LI2-DT TERB1 NAE1 PDP2 CIAO2B CES2
CBFB TRADD HSF4 MATCAP1 FHOD1 PLEKHG4 TPPP3 HSD11B2 AC009061.1 ATP6V0D1 ATP6V0D1-DT RIPOR1 AC027682.6 CTCF LOC100505942 CARMIL2 ACD PARD6A ENKD1 C16orf86 CENPT NUTF2 EDC4 DUS2 DDX28
NFATC3 SLC7A6 SLC7A6OS PRMT7 ENSG00000279693 HAS3 UTP4 CHTF8 DERPC VPS4A NIP7 COG8 TERF2 CYB5B NFAT5 MIR1538 NQO1 NQO1-DT PDPR EXOSC6 AARS1 DDX19B ENSG00000260537 DDX19A DDX19A-DT
COG4 SF3B3 IL34 MTSS2 HYDIN CMTR2 LOC102723786 PHLPP2 ATXN1L IST1 DHODH ZFHX3-AS1 LINC01572 PSMD7 PSMD7-DT AC009053.2 PDPR2P GLG1 RFWD3 TMPOP2 MLKL FA2H AC099508.1 BCAR1 CFDP1
AC009163.7 TMEM170A ENSG00000261717 ENSG00000291051 TMEM231 AC025287.2 ADAT1 MON1B WWOX LINC01229 MAFTRR DYNLRB2 ENSG00000259867 CMC2 CENPN ENSG00000286221 ATMIN ENSG00000260213 C16orf46 ENSG00000245059 GCSH ENSG00000260643 ENSG00000284512 GAN ENSG00000289067
CMIP MPHOSPH6 ENSG00000261029 MLYCD MBTPS1 ENSG00000260018 TAF1C ADAD2 COTL1 KLHL36 USP10 GSE1 GINS2 CLMB MTHFSD FLJ30679 C16orf95 C16orf95-DT FBXO31 MAP1LC3B ZCCHC14 ZCCHC14-DT ENSG00000260498 AC126696.1 BANP
ZFPM1 ZC3H18 ENSG00000289151 MVD SNAI3-AS1 SNAI3 PIEZO1 CDT1 APRT GALNS TRAPPC2L CBFA2T3 ACSF3 CDH15 SLC22A31 ZNF778-DT CPNE7 CHMP1A SPATA33 CDK10 LINC02166 SPATA2L VPS9D1 ZNF276 FANCA
SPIRE2 TCF25 DEF8 CENPBD1P AFG3L1P DBNDD1 DRC4 PRDM7 LIAT1 LOC105371430 TLCD3A GLOD4 MRM3 NXN TIMM22 YWHAE CRK MYO1C INPP5K PITPNA-AS1 SLC43A2 RILP MIR22 WDR81 RPA1
SMYD4 AC099684.3 MIR212 MIR132 HIC1 ENSG00000262810 SMG6 SRR TSR1 ENSG00000289388 SGSM2 MNT PAFAH1B1 CLUH AC005696.1 CCDC92B SPATA22 TRPV3 EMC6 TAX1BP3 P2RX5 P2RX5-TAX1BP3 HASPIN CAMKK1 ZZEF1
CYB5D2 ANKFY1 SPNS2 ENSG00000229782 PELP1 PELP1-DT RPS12P29 ARRB2 ZMYND15 CXCL16 MINK1 RNF167 SLC25A11 PFN1 SPAG7 AC004771.4 CAMTA2 AC004771.3 ENSG00000262678 KIF1C INCA1 ZNF232 ZNF232-AS1 ZNF594 ZNF594-DT
RABEP1 NUP88 RPAIN C1QBP DERL2 MIS12 PIMREG TXNDC17 KIAA0753 LOC122526780 MED31 C17orf100 ENSG00000215067 RNASEK RNASEK-C17orf49 BACC1 BCL6B SLC16A13 DLG4 GABARAP ENSG00000279641 SLC2A4 EIF5A GPS2 KCTD11
PLSCR3 ZBTB4 ENSG00000181222 TNFSF12 TNFSF12-TNFSF13 SENP3 EIF4A1 ENSG00000264772 SNORA48 MPDU1 MPDU1-AS1 FXR2 ATP1B2 WRAP53 TP53 DNAH2 ENSG00000288748 ENSG00000288929 CYB5D1 NAA38 CHD3 RNF227 CNTROB TRAPPC1 AC129492.2
ENSG00000214999 HES7 ENSG00000288993 PER1 VAMP2 ENSG00000263620 TMEM107 ENSG00000266824 ENSG00000279152 BORCS6 ENSG00000271002 LINC00324 PFAS RANGRF SLC25A35 KRABD2 AC135178.4 RPL26 ENSG00000263809 ENSG00000288750 MYH10 STX8 USP43 AC118755.2 SCO1
ADPRM ARHGAP44 ARHGAP44-AS1 ELAC2 HS3ST3A1 COX10 COX10-DT HS3ST3B1 PMP22 LOC124903931 ENSG00000279660 ADORA2B TTC19 ZSWIM7 CENPV UBB ENSG00000239203 LRRC75A MPRIP AC104024.4 COPS3 NT5M MED9 RASD1 SREBF1
GID4 ATPAF2 DRG2 AC087164.1 FLII MIEF2 SMCR8 TOP3A SHMT1 SACK1G B9D1 MAPK7 ALDH3A1 AKAP10 SPECC1 SPECC1-DT USP22 DHRS7B TMEM11 TMEM11-DT NATD1 MAP2K3 KCNJ12 LYRM9 ENSG00000266202
TMEM97 POLDIP2 VMA12 ENSG00000258924 SLC46A1 AC015917.2 PIGS ALDOC BLTP2 SUPT6H SDF2 PROCA1 RPL23A SNORD42B TLCD1 FAM222B ERAL1 DHRS13 NUFIP2 ABHD15 TP53I13 ENSG00000290082 AC104564.4 ANKRD13B CORO6
AC104564.2 SLC6A4 BLMH GOSR1 ENSG00000290928 CRLF3 ATAD5 TEFM NF1 MIR4733HG MIR4733 RAB11FIP4 COPRS UTP6 SUZ12 LRRC37B ENSG00000264300 RHBDL3 ENSG00000287506 ZNF207 MIR632 PSMD11 CDK5R1 MYO1D MYO1D-DT
LIG3 RFFL RAD51D NLE1 PEX12 RASL10B RDM1 ENSG00000275944 LOC105371749 ZNHIT3 PIGW MYO19 GGNBP2 DHRS11 MRM1 LHX1-DT LHX1 AATF ACACA TADA2A DUSP14 ENSG00000289110 MRPL45 SOCS7 SRCIN1
EPOP MIR4734 AC006449.6 MLLT6 AC006449.2 MIR4726 LOC105371762 ENSG00000279119 PCGF2 LOC100287808 PSMB3 CACNB1 RPL19 FBXL20 AC005288.1 MED1 PNMT IKZF3 PSMD3 MSL1 RAPGEFL1 WIPF2 CDC6 RARA ENSG00000287644
TOP2A IGFBP4 TNS4 SMARCE1 AC073508.3 KRT19 P3H4 NT5C3B KLHL11 ODAD4 CNP NKIRAS2 ZNF385C KAT2A KCNH4 STAT5B STAT5A STAT3 CAVIN1 NAGLU ENSG00000266929 PSMC3IP AC067852.5 AC100793.2 EZH1
VPS25 WNK4 CNTD1 COA3 BECN1 PSME3 MIR6781 PTGES3L-AARSD1 PTGES3L RUNDC1 RPL27 VAT1 BRCA1 NBR2 NBR1 ENSG00000267002 ETV4 MPP3 MPP2 PYY G6PC3 TMUB2 ASB16-AS1 UBTF AC003102.1
SLC25A39 FAM171A2 GPATCH8 ADAM11 GJC1 KIF18B ENSG00000267334 C1QL1 NMT1 DCAKD ACBD4 HEXIM1 AC142472.1 FMNL1 ENSG00000267121 ENSG00000233483 ENSG00000267278 MAP3K14 ARHGAP27 ENSG00000291175 CRHR1 MAPT KANSL1 KANSL1-AS1 ENSG00000291018
ENSG00000261575 WNT3 GOSR2 ENSG00000261886 ENSG00000262633 ENSG00000291209 RPRML ITGB3 ENSG00000259753 ENSG00000228782 ENSG00000291120 KPNB1 KPNB1-DT SCRN2 SP2 ENSG00000264920 PNPO ENSG00000234494 CDK5RAP3 NFE2L1 NFE2L1-DT CBX1 HOXB3 AC103702.1 HOXB6
HOXB7 HOXB9 ATP5MC1 IGF2BP1 ZNF652 ZNF652-AS1 PHB1 NXPH3 SPOP FAM117A DLX4 PDK2 H1-9P LRRC59 ACSF2 RSAD1 MYCBPAP AC021491.1 CACNA1G TOB1 TOB1-AS1 AC005920.1 AC005920.3 NME2 MBTD1
UTP18 TOM1L1 COX11 STXBP4 HLF MMD DGKE C17orf67 TRIM25 AC015912.3 COIL AKAP1 AKAP1-DT MSI2 CUEDC1 AC015813.4 VEZF1 ENSG00000280233 MKS1 LPO LOC105371841 TSPOAP1-AS1 MIR142HG SUPT4H1 MTMR4
LOC124904154 RAD51C TEX14 IGBP1C PPM1E TRIM37 LOC124904039 DHX40 VMP1 PTRH2 LOC100996660 AC025048.7 USP32 APPBP2 ENSG00000259349 PPM1D TBX4 METTL2A MRC2 LOC107985020 TANC2 CYB561 ACE DCAF7 ENSG00000288894
TACO1 LIMD2 ENSG00000279369 STRADA CCDC47 DDX42 SMARCD2 TCAM1P PRR29 ICAM2 ERN1 ENSG00000289957 SNORD104 SNHG25 SNORA50C ENSG00000281311 TEX2 POLG2 DDX5 CEP95 SMURF2 AMZ2P1 GNA13 AXIN2 PRKCA
HELZ ENSG00000266473 NOL11 BPTF KPNA2 ENSG00000237854 LOC124904048 ENSG00000291214 SLC16A6 WIPI1 PRKAR1A ABCA5 KCNJ2 KCNJ2-AS1 SLC39A11 COG1 VCF1 MTNAP1 CDC42EP4 RPL38 TTYH2 DNAI2 KIF19 CD300LB LOC107985074
NAT9 SLC38A12 FDXR USH1G OTOP2 MRPL58 NT5C ENSG00000279035 JPT1 SUMO2 NUP85 MRPS7 GGA3 MIF4GD MIF4GD-DT SLC25A19 GRB2 MIR3678 CASKIN2 TSEN54 LLGL2 ITGB4 H3-3B UNK MIR4738
WBP2 TRIM47 TRIM65 AC087289.2 FBF1 ACOX1 TEN1 TEN1-CDK3 EXOC7 RNF157-AS1 FOXJ1 RNF157 PRPSAP1 SPHK1 SNHG16 AC015802.4 AC015802.1 LOC122455342 ST6GALNAC2 LOC105274304 MXRA7 AC005837.4 JMJD6 METTL23 MFSD11
SRSF2 MIR636 SEC14L1 SNHG20 SCARNA16 MIR6516 SEPTIN9 SEPTIN9-DT TNRC6C TK1 AFMID BIRC5 ENSG00000267737 SOCS3 SOCS3-DT CYTH1 USP36 TIMP2 CANT1 CBX2 CBX8 CBX4 TBC1D16 AC116025.2 CCDC40
GAA SLC26A11 SGSH RNF213 ENDOV RNF213-AS1 AC120024.1 NPTX1 RPTOR ENSG00000289764 ENSG00000280351 CEP131 TEPSIN NDUFAF8 SLC38A10 RENO1 AC110285.5 BAHCC1 ENSG00000278200 ENSG00000289140 ACTG1 AC139149.1 FAAP100 NPLOC4 TSPAN10
CCDC137 OXLD1 HGS ARL16 AC139530.1 ENSG00000262660 MRPL12 SLC25A10 MCRIP1 ARHGDIA ANAPC11 ALYREF MAFG MILIP PYCR1 ASPSCR1 LRRC45 RAC3 DCXR DCXR-DT DUS1L FASN CCDC57 SLC16A3 LINC01970
AC132872.1 UTS2R CYBC1 AC132938.6 NARF NARF-AS2 FOXK2 ENSG00000262147 WDR45B ENSG00000279613 RAB40B ENSG00000289945 FN3KRP ENSG00000263063 TBCD QTGAL METRNL USP14 THOC1 ENSG00000263884 TYMS ENSG00000176912 AP001178.1 ENOSF1 YES1
AP000894.4 SMCHD1 CBX3P2 EMILIN2 ENSG00000289061 LPIN2 MYL12A AP005329.3 TGIF1 LINC00667 ZBTB14 ARHGAP28 ENSG00000266441 PTPRM ENSG00000266149 RAB12 MTCL1 NDUFV2 ENSG00000265257 ENSG00000288939 ANKRD12 NDUFV2-AS1 RALBP1 RAB31 NAPG
AP001120.1 GNAL CHMP1B MPPE1 AP001269.4 IMPA2 ADGRA3P1 ANKRD62 LOC100533852 TUBB6 AFG3L2 PRELID3A SPIRE1 PSMG2 PTPN2 SEH1L CEP192 ENSG00000266969 MIMS1 RNMT ESCO1 SNRPD1 ABHD3 GATA6-AS1 GATA6
RBBP8 AC090912.1 MIR4741 SLC35D4 RMC1 NPC1 TTC39C TTC39C-AS1 OSBPL1A IMPACT ZNF521 SS18 PSMA8 TAF4B ENSG00000265888 DSC2 DSG2 B4GALT6 AC017100.1 TRAPPC8 AC009831.1 RNF138 ENSG00000265008 GAREM1 LOC112268208
CCDC178 MAPRE2 ZNF397 AC011815.2 ZNF24 ZNF396 GALNT1 RMP24 ENSG00000278986 SLC39A6 ENSG00000288917 ELP2 MOCOS COSMOC FHOD3 TPGS2 KIAA1328 SETBP1-DT PSTPIP2 ATP5F1A ARK2N PIAS2 KATNAL2 HDHD2 SMAD2
ZBTB7C CTIF SMAD7 DYM C18orf32 AC100778.3 MIR1539 ACAA2 ENSG00000267322 SCARNA17 ENSG00000252139 MYO5B MBD1 SKA1 MAPK4 ME2 ELAC1 ENSG00000267699 SMAD4 ENSG00000289868 MEX3C MBD2 POLI ENSG00000277324 C18orf54
STARD6 RAB27B TCF4 LOC105372126 TXNL1 ONECUT2 ATP8B1-AS1 NEDD4L MALT1 MALT1-AS1 RAX LMAN1 TNFRSF11A ZCCHC2 AC064801.1 PHLPP1 BCL2 KDSR KDSR-DT VPS4B HMSD TMX3 RTTN LOC105372180 TIMM21
FBXO15 CYB5A AC090398.2 C18orf63 CNDP2 ZNF407 ZNF407-AS1 PTGR3 ZNF236 ZNF236-DT ATP9B NFATC1 SLC66A2 TXNL4A RBFA AC090360.1 PLPP2 MIER2 C2CD4C MADCAM1 TPGS1 ENSG00000266933 BSG ENSG00000267751 HCN2
ENSG00000267036 POLRMT FGF22 RNF126 AC004156.1 PTBP1 KISS1R ARID3A WDR18 GRIN3B TMEM259 RNU6-2 CNN2 ABCA7 ARHGAP45 GPX4 SBNO2 STK11 CBARP ENSG00000267778 ATP5F1D MIDN ENSG00000288704 CIRBP CIRBP-AS1
FAM174C PWWP3A NDUFS7 DAZAP1 RPS15 C19orf25 REEP6 PCSK4 PLK5 AC027307.1 MEX3D MBD3 UQCR11 ENSG00000267059 TCF3 AC005256.1 REXO1 KLF16 AC012615.1 ADAT3 SCAMP4 CSNK1G2 MKNK2 IZUMO4 MOB3A
DOT1L PLEKHJ1 SF3A2 MIR6789 OAZ1 ENSG00000273734 LINGO3 TIMM13 LMNB2 GADD45B DIRAS1 SLC39A3 ENSG00000267001 SGTA THOP1 ZNF555 ZNF57 ZNF77 NCLN NFIC DOHH FZR1 MFSD12 AC005786.2 GIPC3
TBXA2R CACTIN-AS1 TJP3 MATK ZFR2 DAPK3 PIAS4 ZBTB7A MAP2K2 SIRT6 ANKRD24 FSD1 MPND CHAF1A TIPE1 MYDGF TICAM1 UHRF1 PTPRS SAFB2 SAFB HSD11B1L MICOS13 RPL36 CATSPERD
LONP1 DUS3L NRTN ENSG00000289543 NDUFA11 ENSG00000267740 VMAC ENSG00000267314 RANBP3 RANBP3-DT RFX2 ENSG00000284490 MLLT1 CLPP AC011491.3 GTF2F1 ENSG00000214347 TUBB4A TNFSF9 TRIP10 INSR ARHGEF18 ENSG00000267852 PEX11G MCOLN1
PNPLA6 ENSG00000268614 STXBP2 AC008763.1 TRAPPC5 EVI5L PRR36 LRRC8E MAP2K7 AC010336.1 SNAPC2 ELAVL1 ENSG00000289255 CERS4 AC022146.2 CD320 ANGPTL4 HNRNPM ENSG00000279827 ADAMTS10 ZNF558 MBD3L1 AC008734.2 ZNF317 ZNF559
ZNF559-ZNF177 ENSG00000196605 FBXL12 PIN1 PIN1-DT OLFM2 ANGPTL6 DNMT1 MIR4322 S1PR2 MRPL4 ICAM1 ICAM4 ICAM4-AS1 ICAM5 ENSG00000167807 FDX2 RAVER1 AC114271.1 ICAM3 TYK2 CDC37 MIR1181 PDE4A KRI1
CDKN2D ILF3 ILF3-DT QTRT1 TMED1 C19orf38 YIPF2 TIMM29 SPC24 KANK2 DOCK6 RAB3D TMEM205 CCDC159 SWSAP1 AC024575.1 PRKCSH ODAD3 ELAVL3 ZNF653 ENSG00000267477 ENSG00000289985 ZNF441 ZNF700 ENSG00000267179
ENSG00000257355 ZNF878 ZNF844 ENSG00000214189 ENSG00000290812 ZNF442 DHPS ENSG00000285589 AC018761.4 AC010422.2 GNG14 FBXW9 TNPO2 TRIR HOOK2 PRDX2 THSD8 RNASEH2A RTBDN-AS1 RTBDN GCDH SYCE2 CALR RAD23A GADD45GIP1
DAND5 NFIX IER2 AC011446.3 ENSG00000267598 YJU2B C19orf53 AC008686.1 ZSWIM4 ENSG00000267519 BRME1 CC2D1A RFX1 AC022098.4 IL27RA AC022098.2 PALM3 MISP3 MIR1199 C19orf67 ASF1B ADGRL1-AS1 PKN1 GIPC1 DNAJB1
TECR MIR639 SLC1A6 HACL2 WIZ TPM4 ENSG00000279198 RAB8A AP1M1 AC020911.3 CHERP AC008764.6 MED26 ENSG00000141979 TMEM38A SMIM7 ENSG00000268790 USE1 OCEL1 ANKLE1 MRPL34 ABHD8 ANO8 GTPBP3 MVB12A
AC010319.3 PGLS PGLS-DT COLGALT1 UNC13A B3GNT3 ARRDC2 PIK3R2 ENSG00000268173 RAB3A AC005759.1 PDE4C JUND MIR3188 LSM4 GDF15 SSBP4 ISYNA1 UBA52 REX1BD KLHL26 CRTC1 UPF1 COPE DDX49
HOMER3 ENSG00000269019 SUGP2 ARMC6 SLC25A42 ENSG00000288837 TMEM161A ENSG00000213999 NR2C2AP SUGP1 MAU2 GATAD2A TSSK6 NDUFA13 ENSG00000258674 PBX4 ZNF253 LOC105372321 ZNF43 ZNF730 RPSA2 ZNF254 AC092279.1 LINC00662 LINC02987
ENSG00000283403 LOC100420587 AC011474.2 PLEKHF1 C19orf12 ENSG00000289030 CCNE1 URI1 ZNF507 DPY19L3 DPY19L3-DT PDCD5 ANKRD27 RGS9BP NUDT19 ENSG00000267475 CEP89 FAAP24 RHPN2 CEBPA CEBPA-DT CEBPG PEPD LSM14A GARRE1
GPI ZNF302 SCGB2B2 ENSG00000279329 ZNF792 HPN LOC124904701 FXYD7 FXYD5 LSR TMEM147 TMEM147-AS1 AD000090.1 HAUS5 HAUS5-DT ZBTB32 IGFLR1 U2AF1L4 ENSG00000188223 PSENEN ENSG00000267120 APLP1 NFKBID SDHAF1 THAP8
WDR62 POLR2I ENSG00000279504 TBCB ZNF146 ZNF565 LINC00665 ZFP14 ZFP82 AC092295.1 ZNF260 ZNF529 ZNF529-AS1 ZNF567 ENSG00000225975 ZNF850 ZNF850-DT ZNF790 ZNF345 ENSG00000291239 ZNF420 AC010632.1 ZNF585A ZNF570 ZNF569
ZNF571-AS1 ZNF540 ZNF571 ZFP30 ZNF781 ZNF573 ENSG00000267422 SIPA1L3 WDR87 DPF1 PPP1R14A CATSPERG AC005625.1 TSLIG3C RYR1 MAP4K1-AS1 MAP4K1 EIF3K ACTN4 CAPN12 HNRNPL FBXO17 AC011455.6 FBXO27 NCCRP1
GMFG AC011445.2 SAMD4B ENSG00000288919 MIR4530 SUPT5H TIMM50 DLL3 EID2B AC011500.3 EID2 FBL PSMC4 MAP3K10 TTC9B PRX SERTAD3 BLVRB SPTBN4 LTBP4 NUMBL COQ8B ITPKC SNRPA ACTMAP
EGLN2 AXL HNRNPUL1 CCDC97 LOC105372401 TMEM91 TGFB1 EXOSC5 BCKDHA LYPD4 DMRTC2 ZNF574 ENSG00000289115 DEDD2 CIC PAFAH1B3 PRR19 MEGF8 ENSG00000213904 AC011497.1 ZNF575 PINLYP ZNF428 CADM4 SMG9
LYPD5 ZNF284 ZNF234 ENSG00000289428 ZNF226 AC138470.2 ZNF233 ZNF180 PVR CLPTM1 CLASRP ZNF296 GEMIN7 PPP1R37 ENSG00000267348 BLOC1S3 KLC3 ERCC2 PPP1R13L POLR1G PPM1N VASP OPA3 EML2 EML2-AS1
QPCTL SNRPD2 SIX5 ENSG00000267395 FOXA3 IRF2BP1 MYPOP PPP5C ENSG00000269151 CCDC8 PNMA8A PPP5D1P CALM3 ENSG00000279161 DACT3 DACT3-AS1 SLC1A5 AC008622.2 NPAS1 ZC3H4 MIR3190 MIR3191 LOC124904731 DHX34 ENSG00000288827
ZNF541 BICRA AC010519.1 BICRA-AS2 NOP53 SELENOW LIG1 ZSWIM9 AC011466.1 ODAD1 TMEM143 LMTK3 SPHK2 AC022154.1 DBP SEC1P CA11 FUT1 BCAT2 NUCB1 AC026803.2 FTL SNRNP70 C19orf73 PPFIA3
HRC SLC6A16 KASH5 LOC101928295 PTH2 PIH1D1 ALDH16A1 RPL13A FCGRT RCN3 PRR12 RRAS BCL2L12 IRF3 TSKS FUZ PTOV1 PTOV1-AS1 PNKP AKT1S1 TBC1D17 NUP62 VRK3 ZNF473 ZNF473CR
ZNF473-AS1 KCNC3 NR1H2 AC008655.2 POLD1 GARIN5A EMC10 JOSD2 CLEC11A C19orf48P KLK8 KLK13 CTU1 AC063977.6 LINC01872 ENSG00000268595 ENSG00000267905 ETFB ENSG00000269403 ENSG00000268889 ENSG00000268267 SPACA6 ZNF649 ZNF613 ZNF614
ZNF841 ZNF616 PPP2R1A ZNF766 ZNF808 ZNF701 LOC137778871 ZNF83 LOC122539214 ZNF611 ZNF600 ZNF320 ZNF321P ZNF816 ZNF816-ZNF321P ZNF160 ZNF347 ZNF665 ZNF525 ZNF765 ZNF813 ZNF331 MIR371A MIR372 LOC124904767
MIR371B MYADM ENSG00000228323 PRPF31 TFPT CNOT3 LENG1 RPS9 AC245052.1 RDH13 EPS8L1 PPP1R12C TNNT1 TNNI3 ENSG00000267110 DNAAF3 LOC124904795 SYT5 PPP6R1 HSPBP1 KMT5C COX6B2 TMEM238 RPL28 UBE2S
SHISA7 ISOC2 ZNF628 ENSG00000269859 NAT14 ZNF524 FIZ1 ZNF580 ZNF581 U2AF2 EPN1 AC008735.2 ZNF787 ZNF444 ZNF582 ZNF582-DT ZNF667-AS1 ZNF667 ZNF264 ZNF460 ZNF460-AS1 ZNF543 ZNF749 ZNF772 ENSG00000268163
ENSG00000268266 ZNF549 ZNF551 ENSG00000269026 ZNF586 ZNF418 ZNF329 ZNF274 ZNF544 ENSG00000283515 ZNF8-ERVK3-1 ZNF8-DT ZNF8 A1BG-AS1 ZNF837 LINC02560 ENSG00000232098 ZNF584 ZNF324B ZNF324 SLC27A5 AC012313.9 ZBTB45 TRIM28 CHMP2A
ENSG00000267858 SH3YL1 ACP1 TMEM18 TMEM18-DT ENSG00000290112 EIPR1 TRAPPC12 ADI1 LOC124907725 AC108488.1 RNASEH1 RNASEH1-DT ENSG00000286905 ENSG00000289136 ENSG00000236790 ID2 ID2-AS1 KIDINS220 MBOAT2 ENSG00000290023 ITGB1BP1 CPSF3 ADAM17 ENSG00000271855
YWHAQ TAF1B GRHL1 LOC105373422 KLF11 RRM2 HPCAL1 LOC101929691 ODC1 ENSG00000257135 NOL10 RN7SL832P PDIA6 SLC66A3 E2F6 LPIN1 MIR3681HG TRIB2 AC009486.2 DDX1 ENSG00000231031 RAD51AP2 VSNL1 SMC6 GEN1
KCNS3 RDH14 LINC01376 WDR35 WDR35-DT MATN3 LAPTM4A ENSG00000223734 SDC1 PUM2 HS1BP3 LDAH TDRD15 KLHL29 UBXN2A MFSD2B FAM228B PFN4 ITSN2 NCOA1 CENPO PTRHD1 ADCY3 DNAJC27 DNAJC27-AS1
EFR3B DNMT3A DTNB RAB10 GAREM2 SLC35F6 CENPA MAPRE3 AGBL5 KHK SLC5A6 ATRAID CAD SLC30A3 SNX17 PPM1G NRBP1 IFT172 ZNF512 ENSG00000259080 BABAM2 RBKS FOSL2 PPP1CB LOC100505774
TRMT61B YPEL5 LBH GALNT14 MEMO1 SPAST SLC30A6 SLC30A6-DT BIRC6 TTC27 LTBP1 FEZ2 STRN HEATR5B GPATCH11 EIF2AK2 NDUFAF7 CEBPZ PRKD3 PRKD3-DT CDC42EP3 RMDN2 CYP1B1-AS1 RNU6-951P ATL2
HNRNPLL SRSF7 GEMIN6 SOS1 MAP4K3 MAP4K3-DT THUMPD2 PKDCC EML4 EML4-AS1 COX7A2L KCNG3 MTA3 THADA LRPPRC ENSG00000288707 SRBD1 PRKCE EPAS1 RHOQ ATP6V1E2 PIGF CRIPT SOCS5 ENSG00000222005
TTC7A MCFD2 CALM2 ENSG00000273269 EPCAM MSH2 MSH6 FBXO11 LOC100506235 LOC105374593 FOXN2 PPP1R21 ENSG00000272663 NRXN1 CHAC2 ACYP2 ENSG00000289065 CIMIP6 SPTBN1 RTN4 ENSG00000227799 MTIF2 PRORSD1P CCDC88A CFAP36
PPP4R3B-DT PPP4R3B VRK2 AC068193.1 FANCL AC007250.1 BCL11A REL REL-DT PUS10 PEX13 SANBR AHSA2P USP34 USP34-DT XPO1 LOC107985767 ENSG00000289855 CCT4 TMEM17 EHBP1 OTX1 MDH1 WDPCP UGP2
ENSG00000289943 VPS54 AC012368.1 SERTAD2 ENSG00000288986 SLC1A4 CEP68 LINC02245 RAB1A LOC105369167 ENSG00000226819 ETAA1 LINC01829 PPP3R1 AC017083.1 CNRIP1 APLF FBXO48 PROKR1 GFPT1 GMCL1 PCBP1-AS1 PCBP1 AC016700.3 LINC01816
C2orf42 SNRPG TIMCC AC022201.2 ADD2 FIGLA RN7SL160P TEX261 LOC105374796 ENSG00000258881 NAGK AC007881.3 MCEE MPHOSPH10 PAIP2B ZNF638 CYP26B1 SPR EMX1 SFXN5 RAB11FIP5 AC010913.1 FBXO41 ALMS1 ENSG00000285068
STAMBP DGUOK TET3 AC073046.1 BOLA3 BOLA3-DT MTHFD2 AC073263.2 C2orf81 MRPL53 TTC31 CCDC142 LBX2-AS1 LBX2 PCGF1 AUP1 HTRA2 DOK1 LOXL3 LOC102724497 HK2 HK2-DT POLE4 MRPL19 GCFC2
AC005034.6 CTNNA2 ENSG00000186854 TMSB10 AC022210.2 ENSG00000290085 KCMF1 TCF7L1 TGOLN2 ENSG00000290110 CAPG PARTICL MAT2A USP39 POLR1A PTCD3 IMMT AC009309.1 RNF103 CD8A KRCC1 EIF2AK3 EIF2AK3-DT RPIA MAL
ENSG00000233850 MRPS5 ZNF514 KCNIP3 FAHD2A ADRA2B STARD7 ENSG00000204685 SNRNP200 AC021188.1 ITPRIPL1 NCAPH ARID5A KANSL3 CNNM4 CNNM3 ENSG00000289135 ANKRD39 FAM178B ANKRD36 COX5B ACTR1B LOC124900516 TMEM131 INPP4A
UNC50 COA5 MGAT4A TSGA10 LIPT1 ENSG00000273155 TXNDC9 EIF5B REV1 LONRF2 CHST10 PDCL3 RPL31 AC016738.1 TBC1D8 TBC1D8-AS1 RNF149 MAP4K4 IL18R1 FHL2 NCK2 UXS1 LIMS1 GCC2-AS1 CCDC138
MTLN ACOXL BCL2L11 ANAPC1 TMEM87B AC093675.1 ENSG00000278962 ZC3H6 POLR1B CHCHD5 SLC20A1 ENSG00000237753 PAX8 ENSG00000234997 SLC35F5 ACTR3 AC110769.2 DDX18 HTR5BP ENSG00000290590 CCDC93 ENSG00000279227 EN1 STEAP3 DBI
C2orf76 TMEM37 CFAP221 TMEM177 PTPN4 EPB41L5 TMEM185B RALB TFCP2L1 CLASP1 NIFK-AS1 NIFK TSN ENSG00000286481 GYPC ERCC3 AC068282.1 MAP3K2 MAP3K2-DT IWS1 LIMS2 SFT2D3 WDR33 POLR2D SAP130
UGGT1 ENSG00000289982 HS6ST1 SMPD4 MZT2B VMA22 IMP4 PTPN18 FAM168B PLEKHB2 MZT2A SMPD4BP LINC03124 GPR39 CCNT2 ENSG00000224043 RAB3GAP1 R3HDM1 ZRANB3 UBXN4 MCM6 DARS1 DARS1-AS1 CXCR4 SPOPL
ENSG00000228043 QTMAN ZEB2 ENSG00000232606 ENSG00000287115 ACVR2A ORC4 MBD5 EPC2 MMADHC MMADHC-DT RIF1 ARL5A STAM2 AC079790.2 ARL6IP6 PRPF40A RPRM AC074099.1 NR4A2 GPD2 ACVR1C PKP4 CCDC148 TANC1
WDSUB1 CD302 AC009961.4 LY75 LY75-CD302 TANK ENSG00000224467 PSMD14-DT PSMD14 TBR1 TTC21B SCN9A B3GALT1 AC073050.1 STK39 CERS6 SPC25 BBS5 ENSG00000251569 FASTKD1 PHOSPHO2 CFAP210 ENSG00000213160 SSB METTL5
ENSG00000234350 LINC01124 SP5 ERICH2 GAD1 AC007405.2 GORASP2 METTL8 DCAF17 CYBRD1 SLC25A12 HAT1 DLX1 ENSG00000232788 PDK1 ENSG00000225205 ENSG00000230104 MAP3K20 CDCA7 SP3 AC016737.2 LINC01305 SP9 ENSG00000280414 GPR155
ENSG00000226853 WIPF1 CHN1 LNPK HOXD8 AC074286.1 HNRNPA3 AC079305.3 MIR4444-1 NFE2L2 AC079305.1 AGPS AGPS-DT IFT70B IFT70A RBM45 OSBPL6 CHROMR PRKRA PJVK FKBP7 CWC22 ITPRID2 ENSG00000260742 NCKAP1
NUP35 ZC3H15 ITGAV FAM171B GULP1 WDR75 ENSG00000288866 SLC40A1 ASNSD1 ASDURF ENSG00000286165 OSGEPL1 OSGEPL1-AS1 PMS1 ORMDL1 AKAP19 HIBCH MFSD6 NEMP2 NEMP2-DT NAB1 AC006460.2 GLS AC005540.1 NABP1
ENSG00000288900 STK17B GTF3C3 PGAP1 ANKRD44 ENSG00000225979 SF3B1 COQ10B HSPE1 HSPD1 HSPE1-MOB4 MARS2 PLCL1 SATB2 SATB2-AS1 SEPHS1P6 FTCDNL1 C2orf69 LOC101927687 SPATS2L SGO2 BZW1 BZW1-AS1 CLK1 NIF3L1
PPIL3 ORC2 ENSG00000183308 CFLAR CASP8 SCYL2P1 TMEM237 AC007279.2 ENSG00000289026 AC069148.1 FZD7 SUMO1 NOP58 BMPR2 ENSG00000289490 FAM117B ICA1L NBEAL1 ABI2 AC080075.1 RAPH1 PARD3B ZDBF2 KLF7 MIR7845
METTL21A CCNYL1 FZD5 PLEKHM3 PTH2R MAP2 KANSL1L AC006994.2 CPS1 LANCL1 IKZF2 AC079610.1 SPAG16 ENSG00000196096 BARD1 SNHG31 ATIC MREG PECR TMEM169 XRCC5 MARCHF4 LINC01280 AAMP PNKD
CATIP-AS1 ENSG00000288819 CTDSP1 USP37 CNOT9 BCS1L ZNF142 TTLL4 LOC124906119 FEV CRYBA2 CNPPD1 ENSG00000290093 RETREG2 ZFAND2B ABCB6 GLB1L TUBA4A TUBA4B MIR153-1 RESP18 SPEG SPEGNB GMPPA AC053503.5
ASIC4 CHPF TMEM198 OBSL1 INHA SLC4A3 WDFY1 ENSG00000286239 CUL3 RHBDD1 ENSG00000290086 MFF MFF-DT TRIP12 FBXO36 ENSG00000279964 CAB39 C2orf72 AC009407.1 ARMC9 NUCLEOLIN LINC00471 NMUR1 PTMA COPS7B
NPPC DIS3L2 EIF4E2 TIGD1 MIR5001 EFHD1 GIGYF2 ATG16L1 USP40 ARL4C AGAP1 GBX2 COPS8 COPS8-DT LRRFIP1 UBE2F UBE2F-SCLY SCLY KLHL30 ERFE ILKAP LINC02610 AC012485.1 HES6 PER2
ENSG00000283635 IFT54 ASB1 AC016999.1 HDAC4 HDAC4-AS1 COPS9 GPC1 ANKMY1 DUSP28 RNPEPL1 SNED1 PPP1R7 PASK HDLBP SEPTIN2 FARP2 STK25 ENSG00000289555 BOK LOC105373974 ATG4B THAP4 DTYMK ING5
D2HGDH ENSG00000235151 ENSG00000233806 AL034548.1 C20orf96 ZCCHC3 NRSN2-AS1 SOX12 NRSN2 TRIB3 RBCK1 TBC1D20 CSNK2A1 TCF15 SRXN1 SCRT2 ENSG00000270299 FAM110A PSMF1 AL110114.1 TMEM74B RAD21L1 SDCBP2 SDCBP2-AS1 FKBP1A
ENSG00000274322 MIR6869 NSFL1C PDYN-AS1 STK35 ZNF343 ENSG00000256566 IDH3B ENSG00000228293 EBF4 PCED1A VPS16 MRPS26 LZTS3 ENSG00000289183 DDRGK1 ITPA ENSG00000289494 SLC4A11 AL109976.1 DNAAF9 ADISSP CDC25B CENPB AP5S1
PANK2 ENSG00000229539 PRNP SLC23A2 PCNA CDS2 GPCPD1 CHGB TRMT6 MCM8 ENSG00000286235 TMX4 ENSG00000229766 ANKEF1 SNAP25 SNAP25-AS1 MKKS AL050403.2 JAG1 BTBD3 ESF1 NDUFAF5 SNRPB2 AL034428.1 DSTN
RRBP1 SNX5 MGME1 KAT14 PET117 ZNF133 SMIM26 ENSG00000284776 DTD1 LINC00652 LCDR RALGAPA2 KIZ NXT1 LINC01431 GZF1 APMAP AL035661.2 ACSS1 ENTPD6 PYGB ABHD12 GINS1 NANP ZNF337-AS1
